Organism: Homo sapiens
Source: miEAA, miRPathDB WikiPathways mature

microRNAs (223):
hsa-let-7a-3p, hsa-let-7a-5p, hsa-let-7b-3p, hsa-let-7b-5p, hsa-let-7f-1-3p, hsa-let-7f-2-3p, hsa-let-7g-5p, hsa-miR-101-3p, hsa-miR-101-5p, hsa-miR-105-5p, hsa-miR-106a-5p, hsa-miR-106b-5p, hsa-miR-10b-5p, hsa-miR-1179, hsa-miR-1185-1-3p, hsa-miR-1185-2-3p, hsa-miR-1199-3p, hsa-miR-124-3p, hsa-miR-1255a, hsa-miR-1255b-5p, hsa-miR-125a-5p, hsa-miR-125b-1-3p, hsa-miR-125b-5p, hsa-miR-126-3p, hsa-miR-1263,
hsa-miR-1265, hsa-miR-127-3p, hsa-miR-1284, hsa-miR-130a-3p, hsa-miR-133b, hsa-miR-135a-5p, hsa-miR-135b-5p, hsa-miR-138-5p, hsa-miR-139-5p, hsa-miR-141-3p, hsa-miR-142-5p, hsa-miR-143-3p, hsa-miR-144-3p, hsa-miR-144-5p, hsa-miR-145-3p, hsa-miR-145-5p, hsa-miR-146a-5p, hsa-miR-146b-5p, hsa-miR-148a-3p, hsa-miR-148b-3p, hsa-miR-150-3p, hsa-miR-152-3p, hsa-miR-153-3p, hsa-miR-1537-5p, hsa-miR-154-5p,
hsa-miR-155-3p, hsa-miR-155-5p, hsa-miR-15a-5p, hsa-miR-15b-5p, hsa-miR-16-1-3p, hsa-miR-16-5p, hsa-miR-17-5p, hsa-miR-181a-5p, hsa-miR-181b-5p, hsa-miR-182-5p, hsa-miR-184, hsa-miR-185-5p, hsa-miR-18a-5p, hsa-miR-193a-3p, hsa-miR-193a-5p, hsa-miR-193b-3p, hsa-miR-195-5p, hsa-miR-196b-5p, hsa-miR-199a-5p, hsa-miR-19a-3p, hsa-miR-19b-3p, hsa-miR-200a-3p, hsa-miR-200a-5p, hsa-miR-200b-3p, hsa-miR-200b-5p,
hsa-miR-200c-3p, hsa-miR-202-3p, hsa-miR-203a-3p, hsa-miR-203a-5p, hsa-miR-205-5p, hsa-miR-2054, hsa-miR-206, hsa-miR-208a-3p, hsa-miR-208b-3p, hsa-miR-20a-5p, hsa-miR-21-3p, hsa-miR-21-5p, hsa-miR-212-3p, hsa-miR-214-3p, hsa-miR-218-5p, hsa-miR-22-3p, hsa-miR-221-3p, hsa-miR-222-3p, hsa-miR-223-3p, hsa-miR-224-5p, hsa-miR-23a-3p, hsa-miR-26a-1-3p, hsa-miR-26a-5p, hsa-miR-27a-3p, hsa-miR-27b-3p,
hsa-miR-28-5p, hsa-miR-2861, hsa-miR-29a-3p, hsa-miR-29b-1-5p, hsa-miR-29b-3p, hsa-miR-29c-3p, hsa-miR-29c-5p, hsa-miR-300, hsa-miR-30a-3p, hsa-miR-30a-5p, hsa-miR-30c-5p, hsa-miR-30d-3p, hsa-miR-30e-3p, hsa-miR-3144-3p, hsa-miR-3169, hsa-miR-323a-3p, hsa-miR-330-5p, hsa-miR-33b-5p, hsa-miR-340-5p, hsa-miR-34a-3p, hsa-miR-34a-5p, hsa-miR-34b-5p, hsa-miR-34c-5p, hsa-miR-3605-5p, hsa-miR-3617-5p,
hsa-miR-365a-3p, hsa-miR-3688-5p, hsa-miR-376c-3p, hsa-miR-378a-3p, hsa-miR-3914, hsa-miR-3927-5p, hsa-miR-3936, hsa-miR-409-5p, hsa-miR-422a, hsa-miR-424-5p, hsa-miR-425-5p, hsa-miR-4260, hsa-miR-4261, hsa-miR-4272, hsa-miR-4275, hsa-miR-4286, hsa-miR-429, hsa-miR-4328, hsa-miR-433-3p, hsa-miR-4424, hsa-miR-448, hsa-miR-449a, hsa-miR-450a-2-3p, hsa-miR-451a, hsa-miR-452-5p,
hsa-miR-4524a-5p, hsa-miR-4524b-5p, hsa-miR-4531, hsa-miR-4632-3p, hsa-miR-4643, hsa-miR-4676-3p, hsa-miR-4681, hsa-miR-4682, hsa-miR-4689, hsa-miR-4691-3p, hsa-miR-4703-3p, hsa-miR-4718, hsa-miR-4720-3p, hsa-miR-4783-5p, hsa-miR-4789-5p, hsa-miR-4795-5p, hsa-miR-483-3p, hsa-miR-485-3p, hsa-miR-487b-3p, hsa-miR-494-3p, hsa-miR-497-5p, hsa-miR-4999-5p, hsa-miR-499a-5p, hsa-miR-503-5p, hsa-miR-518c-3p,
hsa-miR-541-5p, hsa-miR-542-3p, hsa-miR-543, hsa-miR-548au-3p, hsa-miR-5572, hsa-miR-5583-3p, hsa-miR-5591-3p, hsa-miR-572, hsa-miR-574-3p, hsa-miR-582-5p, hsa-miR-585-3p, hsa-miR-590-5p, hsa-miR-6072, hsa-miR-6074, hsa-miR-622, hsa-miR-638, hsa-miR-641, hsa-miR-663a, hsa-miR-668-3p, hsa-miR-6731-3p, hsa-miR-6753-5p, hsa-miR-6765-3p, hsa-miR-6786-5p, hsa-miR-6802-5p, hsa-miR-6808-3p,
hsa-miR-6815-5p, hsa-miR-6816-3p, hsa-miR-6861-3p, hsa-miR-6865-5p, hsa-miR-6891-3p, hsa-miR-7-5p, hsa-miR-708-5p, hsa-miR-744-5p, hsa-miR-8053, hsa-miR-875-5p, hsa-miR-885-5p, hsa-miR-888-5p, hsa-miR-891b, hsa-miR-892b, hsa-miR-892c-3p, hsa-miR-9-5p, hsa-miR-92a-1-5p, hsa-miR-92a-3p, hsa-miR-93-5p, hsa-miR-95-3p, hsa-miR-96-5p, hsa-miR-98-3p, hsa-miR-98-5p

microRNA set: DNA Damage Response (only ATM dependent)
